# Irinotecan pathway

Organism: Rattus norvegicus
Source: Wikipathways, Enrichment Map gene sets

Genes (8):
- Abcc1 (ATP binding cassette subfamily C member 1)
- Abcc2 (ATP binding cassette subfamily C member 2)
- Ces1e (carboxylesterase 1E)
- Bche (butyrylcholinesterase)
- Ces1f (carboxylesterase 1F)
- Ces2c (carboxylesterase 2C)
- Ces1d (carboxylesterase 1D)
- Abcg2 (ATP binding cassette subfamily G member 2)

Identifier: WP124
